Organism: Homo sapiens
Source: Harmonizome dataset DISEASES Curated Gene-Disease Association Evidence Scores
Set type: disease
Association: gene-disease associations by integrating evidence from manual literature curation
Measurement: association by literature curation

Genes (26):
- ADAM10 (ADAM metallopeptidase domain 10)
- APOA1 (apolipoprotein A1)
- APOE (apolipoprotein E)
- APP (amyloid beta precursor protein)
- B2M (beta-2-microglobulin)
- CST3 (cystatin C)
- FGA (fibrinogen alpha chain)
- GSN (gelsolin)
- IL31RA (interleukin 31 receptor A)
- ITM2B (integral membrane protein 2B)
- LYZ (lysozyme)
- MEFV (MEFV innate immunity regulator, pyrin)
- NLRP3 (NLR family pyrin domain containing 3)
- OSMR (oncostatin M receptor)
- PLD3 (phospholipase D family member 3)
- PPP5C (protein phosphatase 5 catalytic subunit)
- PRNP (prion protein (Kanno blood group))
- PSEN1 (presenilin 1)
- PSEN2 (presenilin 2)
- SAA1 (serum amyloid A1)
- SAA2 (serum amyloid A2)
- SORL1 (sortilin related receptor 1)
- TACSTD2 (tumor associated calcium signal transducer 2)
- TGFBI (transforming growth factor beta induced)
- TNFRSF1A (TNF receptor superfamily member 1A)
- TTR (transthyretin)

Set: amyloidosis
An acquired metabolic disease that involves abnormal deposited of amyloid proteins in organs and/or tissues. (Human Disease Ontology, DOID_9120)
